Phenotype: dilated lateral ventricle
Species: Mus musculus
Database: Mouse Genome Informatics, Mammalian Phenotype annotations of single-gene genotypes
Description: the luminal space of one or both lateral ventricles is increased in volume or area, usually with an increase in contained fluid
Identifier: MP:0000825
Synonyms: dilated lateral ventricles; dilated telencephalic ventricle; dilated telencephalic ventricles; dilated ventricle of cerebral hemisphere; dilated ventriculus lateralis; lateral ventricle dilation
Parent terms: is a abnormal lateral ventricle morphology; is a dilated brain ventricle

Genes whose perturbation gives this phenotype (68):
- L1cam (L1 cell adhesion molecule): L1cam<tm1Sor>/Y PMID:9580664
- Gmnc (geminin coiled-coil domain containing): Gmnc<tm1.1Strc>/Gmnc<tm1.1Strc> PMID:26933123
- Smarcb1 (SWI/SNF related BAF chromatin remodeling complex subunit B1): Smarcb1<em1Koke>/Smarcb1<em1Koke> PMID:37219662
- Pomgnt1 (protein O-linked mannose beta 1,2-N-acetylglucosaminyltransferase): Pomgnt1<Gt(OST179231)Lex>/Pomgnt1<Gt(OST179231)Lex> PMID:16458488; Pomgnt1<tm1.1Cfg>/Pomgnt1<tm1.1Cfg> PMID:26306834
- Zic5 (zinc finger protein of the cerebellum 5): Zic5<tm1Sia>/Zic5<tm1Sia> PMID:15736266
- Tal2 (T cell acute lymphocytic leukemia 2): Tal2<tm1Thr>/Tal2<tm1Thr> PMID:11071772
- Celsr2 (cadherin, EGF LAG seven-pass G-type receptor 2): Celsr2<tm1Dgen>/Celsr2<tm1Dgen>; Celsr2<tm1Dgen>/Celsr2<+>; Celsr2<tm1Lex>/Celsr2<tm1Lex> PMID:21746835
- Mycbp2 (MYC binding protein 2, E3 ubiquitin protein ligase): Mycbp2<tm1.1Adia>/Mycbp2<tm1.1Adia> PMID:17901218
- Nme7 (NME/NM23 family member 7): Nme7<Gt(OST31116)Lex>/Nme7<Gt(OST31116)Lex> PMID:20080492
- Psen1 (presenilin 1): Psen1<tm1Shn>/Psen1<tm1Shn> PMID:9160754
- Zfp423 (zinc finger protein 423): Zfp423<nur12>/Zfp423<nur12> PMID:17151198
- Dag1 (dystroglycan 1): Dag1<tm1.1Sabl>/Dag1<tm1.1Sabl> PMID:38616731
- Ulk4 (unc-51-like kinase 4): Ulk4<tm1Lex>/Ulk4<tm1Lex> PMID:21746835; Ulk4<tm1a(KOMP)Wtsi>/Ulk4<tm1a(KOMP)Wtsi> PMID:27445138
- E2f5 (E2F transcription factor 5): E2f5<tm1Dli>/E2f5<tm1Dli> PMID:9553039
- Nfia (nuclear factor I/A): Nfia<tm1Rmg>/Nfia<tm1Rmg> PMID:10518556
- Nfix (nuclear factor I/X): Nfix<tm1Aes>/Nfix<tm1Aes> PMID:17353270
- Cfap54 (cilia and flagella associated protein 54): Cfap54<Gt(IST10309B2)Tigm>/Cfap54<Gt(IST10309B2)Tigm> PMID:26224312
- Trp73 (transformation related protein 73): Trp73<tm1Fmc>/Trp73<tm1Fmc> PMID:10716451
- Nek1 (NIMA (never in mitosis gene a)-related expressed kinase 1): Nek1<kat>/Nek1<kat> PMID:9070925; Nek1<kat-2J>/Nek1<kat-2J> PMID:9070925
- Ak8 (adenylate kinase 8): Ak8<Gt(OST16378)Lex>/Ak8<Gt(OST16378)Lex> PMID:21746835
- Opa1 (OPA1, mitochondrial dynamin like GTPase): Opa1<tm1.1Geno>/Opa1<+> PMID:23250881
- Mdm4 (MDM4 regulator of p53): Mdm4<Gt(VICTR20)7Lex>/Mdm4<Gt(VICTR20)7Lex> PMID:12101245
- Llgl1 (LLGL1 scribble cell polarity complex component): Llgl1<tm1.1Vv>/Llgl1<tm1.1Vv> PMID:15037549
- Fkrp (fukutin related protein): Fkrp<tm1Itl>/Fkrp<tm1Itl> PMID:20675713; Fkrp<tm1Scbr>/? PMID:26306834
- Jam3 (junction adhesion molecule 3): Jam3<tm1Rha>/Jam3<tm1Rha> PMID:23029139
- Cetn2 (centrin 2): Cetn2<tm1.1Wbae>/Y PMID:24790208
- Bbs1 (Bardet-Biedl syndrome 1): Bbs1<tm1Vcs>/Bbs1<tm1Vcs> PMID:23160237
- Mapk8ip3 (mitogen-activated protein kinase 8 interacting protein 3): Mapk8ip3<tm1Rjd>/Mapk8ip3<tm1Rjd> PMID:12897243
- Myo9a (myosin IXa): Myo9a<tm1.2Bah>/Myo9a<tm1.2Bah> PMID:19828736
- Hsf1 (heat shock factor 1): Hsf1<tm1Ijb>/Hsf1<tm1Ijb> PMID:15183515
- Dpcd (deleted in primary ciliary dyskinesia): Dpcd/Poll<Gt(OST280355)Lex>/Dpcd/Poll<Gt(OST280355)Lex> PMID:20080492
- Eml1 (echinoderm microtubule associated protein like 1): Eml1<tvrm360>/Eml1<tvrm360> PMID:32221352
- hy1 (hydrocephalus 1): hy1/hy1
- Mcidas (multiciliate differentiation and DNA synthesis associated cell cycle protein): Mcidas<em1Sroy>/Mcidas<em1Sroy> PMID:30877126
- Myh10 (myosin, heavy polypeptide 10, non-muscle): Myh10<tm4Rsad>/Myh10<tm4Rsad> PMID:16481398
- Nosip (nitric oxide synthase interacting protein): Nosip<Gt(OST138992)Lex>/Nosip<Gt(OST138992)Lex> PMID:25546391
- Cep55 (centrosomal protein 55): Cep55<em1.1Hyli>/Cep55<em1.1Hyli> PMID:33475699
- Col18a1 (collagen, type XVIII, alpha 1): Col18a1<tm1Hms>/Col18a1<tm1Hms> PMID:15254016
- Chd7 (chromodomain helicase DNA binding protein 7): Chd7<Coa1>/Chd7<+> PMID:22658483
- Atat1 (alpha tubulin acetyltransferase 1): Atat1<tm1(KOMP)Vlcg>/Atat1<tm1(KOMP)Vlcg> PMID:23720746
- Kif6 (kinesin family member 6): Kif6<tm1c(KOMP)Mbp>/Kif6<tm1c(KOMP)Mbp> PMID:30475797; Kif6<em1Rgray>/Kif6<em1Rgray> PMID:30475797
- Ophn1 (oligophrenin 1): Ophn1<tm1Bill>/Y PMID:17728457
- Ccdc85c (coiled-coil domain containing 85C): Ccdc85c<hhy>/Ccdc85c<hhy> PMID:15283996
- Foxj1 (forkhead box J1): Foxj1<tm1Slb>/Foxj1<tm1Slb> PMID:10873152
- Gdf7 (growth differentiation factor 7): Gdf7<tm1Tmj>/Gdf7<tm1Tmj> PMID:9808626
- Ccdc39 (coiled-coil domain containing 39): Ccdc39<prh>/Ccdc39<prh> PMID:21515572
- Slx4 (SLX4 structure-specific endonuclease subunit): Slx4<tm1a(EUCOMM)Wtsi>/Slx4<tm1a(EUCOMM)Wtsi> PMID:21240276
- Dlg5 (discs large MAGUK scaffold protein 5): Dlg5<tm1Vv>/Dlg5<tm1Vv> PMID:17765678
- Ppard (peroxisome proliferator activator receptor delta): Ppard<tm1Dgen>/Ppard<tm1Dgen>
- Lbr (lamin B receptor): Lbr<ic-J>/Lbr<ic-J> PMID:12490533
- Arhgap5 (Rho GTPase activating protein 5): Arhgap5<tm1Jset>/Arhgap5<tm1Jset> PMID:12015964
- Pkd1 (polycystin 1, transient receptor potential channel interacting): Pkd1<tm2.2Bol>/Pkd1<tm2.2Bol> PMID:19774080; Pkd1<tm3.2Bol>/Pkd1<tm3.2Bol> PMID:19774080
- Spef2 (sperm flagellar 2): Spef2<bgh>/Spef2<bgh> PMID:21715716
- Msi1 (musashi RNA-binding protein 1): Msi1<tm1Okn>/Msi1<tm1Okn> PMID:12407178
- Htt (huntingtin): Htt<tm7Mem>/Htt<tm7Mem> PMID:9398841; Htt<tm1Mem>/Htt<tm7Mem> PMID:9398841
- Fzd3 (frizzled class receptor 3): Fzd3<tm1(FZD3)Lex>/Fzd3<tm1(FZD3)Lex> PMID:21746835
- Spag6l (sperm associated antigen 6-like): Spag6l<tm1Jfs>/Spag6l<tm1Jfs> PMID:12167721
- Hsf2 (heat shock factor 2): Hsf2<tm1Miv>/Hsf2<tm1Miv> PMID:12748967
- Mboat7 (membrane bound O-acyltransferase domain containing 7): Mboat7<tm1Lex>/Mboat7<tm1Lex> PMID:21746835
- Foxc1 (forkhead box C1): Foxc1<ch>/Foxc1<ch>
- Hydin (HYDIN, axonemal central pair apparatus protein): Hydin<hy3>/Hydin<hy3>
- ckr (chakragati): ckr/ckr PMID:14709346; ckr/ckr<+> PMID:14709346
- Ncald (neurocalcin delta): Ncald<tm1.1(KOMP)Vlcg>/Ncald<tm1.1(KOMP)Vlcg> PMID:30853885
- Cfap43 (cilia and flagella associated protein 43): Cfap43<em1Sono>/Cfap43<em1Sono> PMID:31004071
- Napa (N-ethylmaleimide sensitive fusion protein attachment protein alpha): Napa<hyh>/Napa<hyh> PMID:2364541
- Ssr2 (signal sequence receptor, beta): Ssr2<tm1b(EUCOMM)Wtsi>/Ssr2<tm1b(EUCOMM)Wtsi>
- Dhcr7 (7-dehydrocholesterol reductase): Dhcr7<tm2Fdp>/Dhcr7<tm2Fdp> PMID:16446309; Dhcr7<tm1Fdp>/Dhcr7<tm2Fdp> PMID:16446309
- Cdk5r1 (cyclin dependent kinase 5, regulatory subunit 1): Cdk5r1<tm1Lht>/Cdk5r1<tm1Lht> PMID:9010203
